D-xylulose reductase activity
Mus musculus, Gene Ontology annotations

Catalysis of the reaction: NAD+ + xylitol = D-xylulose + H+ + NADH.

Identifier: GO:0046526
Synonyms: xylitol dehydrogenase activity
Parent terms: is a oxidoreductase activity, acting on the CH-OH group of donors, NAD or NADP as acceptor; is a hexitol dehydrogenase activity
Aspect: molecular function
Evidence codes: IDA direct assay; IEA electronic annotation; ISO sequence orthology; ISS sequence or structural similarity

Genes annotated directly (1):
- Sord (sorbitol dehydrogenase): enables, IDA (part of D-glucuronate catabolic process; occurs in cytosol) PMID:38160; IEA; ISS; ISO; 1 more
